GO term: intracellular aspartate homeostasis
Species: Mus musculus
Database: Gene Ontology annotations
Description: A homeostatic process involved in the maintenance of a steady state level of aspartate within a cell.
Identifier: GO:0090459
Synonyms: aspartate homeostasis; cellular aspartate homeostasis
Parent terms: is a intracellular amino acid homeostasis
Aspect: biological process
Evidence codes: IEA electronic annotation; ISO sequence orthology

Genes annotated directly (1):
- Acacb (acetyl-Coenzyme A carboxylase beta): involved in, ISO; IEA
